negative regulation of phospholipid biosynthetic process
Bos taurus, Gene Ontology annotations

Any process that stops, prevents, or reduces the frequency, rate or extent of the chemical reactions and pathways resulting in the formation of phospholipids.

Identifier: GO:0071072
Synonyms: down regulation of phospholipid biosynthetic process; down-regulation of phospholipid biosynthetic process; downregulation of phospholipid biosynthetic process; negative regulation of phospholipid anabolism; negative regulation of phospholipid biosynthesis; negative regulation of phospholipid formation
Parent terms: is a negative regulation of lipid biosynthetic process; is a regulation of phospholipid biosynthetic process; is a negative regulation of phospholipid metabolic process
Regulates: negatively regulates phospholipid biosynthetic process
Child terms with annotated genes: negative regulation of phosphatidylinositol biosynthetic process (1)
Aspect: biological process
Evidence codes: IEA electronic annotation

Genes annotated directly (1):
- ABCA2 (ATP binding cassette subfamily A member 2): involved in, IEA

Further genes annotated to more specific terms (1):
PDGFA
